head shaking
Mus musculus, Mouse Genome Informatics, Mammalian Phenotype annotations of single-gene genotypes

repetitive movement of the head in the horizontal plane

Identifier: MP:0002730
Parent terms: is a abnormal head movements; is a stereotypic behavior

Genes whose perturbation gives this phenotype (31):
- Atf2 (activating transcription factor 2): Atf2<tm1Glm>/Atf2<tm1Glm> PMID:8538792
- Cacng2 (calcium channel, voltage-dependent, gamma subunit 2): Cacng2<stg>/Cacng2<stg> PMID:15283975
- Cdh23 (cadherin related 23 (otocadherin)): Cdh23<v-ngt>/Cdh23<v-ngt> PMID:11322776; Cdh23<v>/Cdh23<v> PMID:5955164
- Celsr1 (cadherin, EGF LAG seven-pass G-type receptor 1): Celsr1<Crsh>/Celsr1<+> PMID:12842012; Celsr1<Scy>/Celsr1<+> PMID:12842012; Celsr1<Crsh>/Celsr1<+> PMID:25128525
- Chd7 (chromodomain helicase DNA binding protein 7): Chd7<Whi>/Chd7<+> PMID:16207732
- cir (circling): cir/cir PMID:11924819
- Cm (coloboma deletion region): Cm/+
- cosa: cosa/cosa PMID:11769544
- Espn (espin): Espn<je>/Espn<je> PMID:16588504; Espn<je>/Espn<je> PMID:5955164
- Fign (fidgetin): Fign<tm1Frk>/Fign<tm1Frk> PMID:11017077; Fign<fi>/Fign<fi>; Fign<tm1Frk>/Fign<fi> PMID:11017077
- Gena160: Gena160/Gena160<+>
- Gy (gyro deletion region): Gy/Y PMID:3460077
- Jag1 (jagged 1): Jag1<Ozz>/Jag1<+>; Jag1<Slalom>/Jag1<+> PMID:11181574; Jag1<Mhdahtu>/Jag1<+> PMID:11259677
- Lhfpl5 (lipoma HMGIC fusion partner-like 5): Lhfpl5<hscy>/Lhfpl5<hscy> PMID:15905332; Lhfpl5<hscy-2J>/Lhfpl5<hscy-2J> PMID:17876667
- Myo15a (myosin XVA): Myo15a<sh2>/Myo15a<sh2>
- Myo6 (myosin VI): Myo6<sv-4J>/Myo6<sv-4J>
- Myo7a (myosin VIIA): Myo7a<sh1-7J>/Myo7a<sh1-7J>; Myo7a<sh1-13J>/Myo7a<sh1-13J>
- nmf370: nmf370/nmf370
- nv (Nijmegen waltzer): nv/nv
- Otx1 (orthodenticle homeobox 1): Otx1<jv>/Otx1<jv>
- Pou3f4 (POU domain, class 3, transcription factor 4): Pou3f4<Slf>/Y; Pou3f4<Slf>/Pou3f4<Slf>
- Psap (prosaposin): Psap<tm1Suz>/Psap<tm1Suz> PMID:8776585
- Sacc: Sacc/Sacc<+> PMID:16972005
- Six1 (sine oculis-related homeobox 1): Six1<Cwe>/Six1<+> PMID:19389353; Six1<Cwe>/Six1<Cwe> PMID:19389353
- Slc25a13 (solute carrier family 25 (mitochondrial carrier, adenine nucleotide translocator), member 13): Slc25a13<hspn>/Slc25a13<hspn> PMID:29301908
- Tmie (transmembrane inner ear): Tmie<sr>/Tmie<sr> PMID:14027064; Tmie<sr-J>/Tmie<sr-J> PMID:12140191
- Ttpa (tocopherol (alpha) transfer protein): Ttpa<tm1Hsz>/Ttpa<tm1Hsz> PMID:11752462
- us (urogenital syndrome): us/us PMID:7906966
- Ush1g (USH1 protein network component sans): Ush1g<js>/Ush1g<js> PMID:1442008
- Vangl2 (VANGL planar cell polarity 2): Vangl2<Lp>/Vangl2<+> PMID:4230658
- Zeb1 (zinc finger E-box binding homeobox 1): Zeb1<Tw>/Zeb1<+> PMID:13539273
